Organism: Homo sapiens
Source: Harmonizome dataset GeneRIF Biological Term Annotations
Set type: biological term
Association: gene-biological term associations from literature-supported statements describing functions of genes
Measurement: association by literature curation

Genes (10):
- MCRS1 (microspherule protein 1)
- KCNA4 (potassium voltage-gated channel subfamily A member 4)
- NRG1 (neuregulin 1)
- HTR1A (5-hydroxytryptamine receptor 1A)
- KIF21A (kinesin family member 21A)
- KCNB1 (potassium voltage-gated channel subfamily B member 1)
- DNER (delta/notch like EGF repeat containing)
- ALS2 (alsin Rho guanine nucleotide exchange factor ALS2)
- SLC38A2 (solute carrier family 38 member 2)
- KCND2 (potassium voltage-gated channel subfamily D member 2)

Gene set: somatodendritic
